Organism: Caenorhabditis elegans
Source: Alliance of Genome Resources curated wild-type expression

Genes expressed here (68):
- ceh-41 (Homeobox domain-containing protein): (L4 larva Ce, in situ reporter) PMID:32814896
- ocr-2 (Ion transport domain-containing protein): (Nematoda Life Stage, in situ reporter) PMID:33378642
- flp-12 (FMRF-Like Peptide): (Nematoda Life Stage, in situ reporter) PMID:33378642
- dylt-2 (Tctex1 domain-containing protein 2): (Nematoda Life Stage, in situ reporter) PMID:15790967
- lin-41 (Protein lin-41): (Nematoda Life Stage, expression assay) PMID:35622497
- srg-5 (Serpentine receptor class gamma-5): (Nematoda Life Stage, in situ reporter) PMID:29293491
- nphp-1 (Nephrocystin-1-like protein): (Nematoda Life Stage, in situ reporter) PMID:15693946
- klp-6 (Kinesin-like protein): (Nematoda Life Stage, in situ reporter) PMID:33378642
- atat-2 (Alpha-tubulin N-acetyltransferase 2): (Nematoda Life Stage, in situ reporter) PMID:21068373
- ceh-21 (Homeobox protein ceh-21): (L4 larva Ce, in situ reporter) PMID:32814896
- osm-6 (Intraflagellar transport protein 52 C-terminal domain-containing protein): (Nematoda Life Stage, in situ reporter) PMID:9475731
- vab-3 (Paired box protein 6 homolog): (L4 larva Ce, in situ reporter) PMID:32814896
- ceh-89 (Homeodomain-only protein): (L4 larva Ce, expression assay) PMID:32814896
- daf-7 (Dauer larva development regulatory growth factor daf-7): (Nematoda Life Stage, RNA in situ) PMID:25303524
- nphp-2 (ANK_REP_REGION domain-containing protein): (Nematoda Life Stage, in situ reporter) PMID:25501555
- bbs-5 (BBSome complex member bbs-5): (Nematoda Life Stage, in situ reporter) PMID:15137946
- jbts-14 (Transmembrane protein 237 homolog): (Nematoda Life Stage, in situ reporter) PMID:15693946
- efhc-1 (DM10 domain-containing protein): (Nematoda Life Stage, expression assay) PMID:30810526; (Nematoda Life Stage, in situ reporter) PMID:30810526; 1 more
- ceh-38 (Homeobox protein ceh-38;One cut domain family member): (L4 larva Ce, in situ reporter) PMID:32814896
- eat-4 (Major facilitator superfamily (MFS) profile domain-containing protein;putative vesicular glutamate transporter eat-4): (Nematoda Life Stage, in situ reporter) PMID:24243022; (Nematoda Life Stage, in situ reporter) PMID:9870947; 1 more
- ceh-18 (Homeobox protein ceh-18;POU domain protein): (L4 larva Ce, in situ reporter) PMID:32814896
- tub-1 (Tubby protein homolog 1): (Nematoda Life Stage, in situ reporter) PMID:15790967
- npr-2 (G-protein coupled receptors family 1 profile domain-containing protein): (Nematoda Life Stage, in situ reporter) PMID:25527285
- osm-5 (Intraflagellar transport protein 88 homolog): (Nematoda Life Stage, immunohistochemistry) PMID:11290289; (Nematoda Life Stage, in situ reporter) PMID:11290289
- clc-6 (Clc-like protein): (Nematoda Life Stage, in situ reporter) PMID:15693946
- ceh-30 (Homeobox protein ceh-30): (L4 larva Ce, in situ reporter) PMID:32814896
- nsy-7 (Transcription factor nsy-7): (L4 larva Ce, in situ reporter) PMID:32814896
- ceh-88 (Homeobox domain-containing protein): (L4 larva Ce, in situ reporter) PMID:32814896
- zfh-2 (Zinc Finger and Homeobox;Zinc finger homeobox protein 4;Zinc finger protein): (L4 larva Ce, expression assay) PMID:32814896
- arl-13 (ADP-ribosylation factor-like protein 13B): (Nematoda Life Stage, in situ reporter) PMID:15314642
- nphp-4 (uncharacterized protein): (Nematoda Life Stage, in situ reporter) PMID:15693946
- mapk-15 (Mitogen-activated protein kinase 15): (Nematoda Life Stage, in situ reporter) PMID:29301909; (Nematoda Life Stage, in situ reporter) PMID:28745435
- dyrb-1 (Dynein light chain roadblock): (Nematoda Life Stage, in situ reporter) PMID:21695221
- sra-35 (Serpentine Receptor, class T): (Nematoda Life Stage, in situ reporter) PMID:29293491
- pdfr-1 (Calcitonin receptor-like protein 1): (Nematoda Life Stage, in situ reporter) PMID:18390545
- unc-5 (Netrin receptor unc-5): (Nematoda Life Stage, in situ reporter) PMID:10631179
- goa-1 (Guanine nucleotide-binding protein G(o) subunit alpha): (Nematoda Life Stage, in situ reporter) PMID:7886454
- ceh-82 (Homeobox domain-containing protein): (L4 larva Ce, in situ reporter) PMID:32814896
- sru-1 (Serpentine Receptor, class U): (Nematoda Life Stage, in situ reporter) PMID:29293491
- sox-3 (Transcription factor sox-3): (Nematoda Life Stage, RNA in situ) PMID:26153233
- dhc-3 (Dynein Heavy Chain): (Nematoda Life Stage, in situ reporter) PMID:33378642; (Nematoda Life Stage, in situ reporter) PMID:21695221
- arl-6 (ADP-ribosylation factor-like protein 6): (Nematoda Life Stage, in situ reporter) PMID:15314642
- exc-7 (RRM domain-containing protein): (newly molted young adult hermaphrodite Ce, expression assay) PMID:32550450
- npr-1 (Neuropeptide receptor npr-1): (Nematoda Life Stage, in situ reporter) PMID:12410311
- che-2 (WD_REPEATS_REGION domain-containing protein): (Nematoda Life Stage, in situ reporter) PMID:10518500
- ceh-44 (Homeobox protein cut-like ceh-44): (L4 larva Ce, expression assay) PMID:32814896
- trp-4 (Ion transport domain-containing protein): (Nematoda Life Stage, in situ reporter) PMID:33378642
- egl-43 (Zinc finger protein egl-43): (Nematoda Life Stage, immunohistochemistry) PMID:10049362
- tba-9 (Tubulin alpha chain): (Nematoda Life Stage, in situ reporter) PMID:20421600
- ocr-4 (Ion transport domain-containing protein): (Nematoda Life Stage, in situ reporter) PMID:12160748; (Nematoda Life Stage, in situ reporter) PMID:27731314
- dyla-1 (DYnein Light chain, Axonemal p28 type): (Nematoda Life Stage, in situ reporter) PMID:21695221
- ceh-74 (Homeobox domain-containing protein): (L4 larva Ce, in situ reporter) PMID:32814896
- C33A12.4 (TFIP11): (Nematoda Life Stage, in situ reporter) PMID:15693946
- ceh-58 (Homeobox domain-containing protein): (L4 larva Ce, expression assay) PMID:32814896
- unc-103 (Cyclic nucleotide-binding domain-containing protein;Potassium voltage-gated channel unc-103): (Nematoda Life Stage, in situ reporter) PMID:16399684
- che-13 (Intraflagellar transport protein che-13): (Nematoda Life Stage, in situ reporter) PMID:12651157
- osm-9 (Ion transport domain-containing protein): (Nematoda Life Stage, in situ reporter) PMID:17314406; (Nematoda Life Stage, in situ reporter) PMID:33378642; 1 more
- eat-20 (Abnormal pharyngeal pumping eat-20): (Nematoda Life Stage, in situ reporter) PMID:10655217
- acc-2 (Acetylcholine-gated chloride channel subunit acc-2): (Nematoda Life Stage, in situ reporter) PMID:33378642
- ttll-11 (Tubulin polyglutamylase ttll-11): (Nematoda Life Stage, in situ reporter) PMID:29129530
- trpa-1 (Ion transport domain-containing protein;Transient receptor potential cation channel subfamily A member 1 homolog): (Nematoda Life Stage, in situ reporter) PMID:17450139
- ceh-48 (One cut domain family member): (L4 larva Ce, in situ reporter) PMID:32814896
- ceh-100 (Homeobox domain-containing protein): (L4 larva Ce, expression assay) PMID:32814896
- pcrg-1 (Parkin coregulated gene protein homolog): (Nematoda Life Stage, in situ reporter) PMID:27193298
- tbb-4 (Tubulin beta-4 chain): (Nematoda Life Stage, in situ reporter) PMID:20421600
- ceh-39 (Homeobox protein ceh-39): (L4 larva Ce, in situ reporter) PMID:32814896
- sax-3 (Protein sax-3): (Nematoda Life Stage, in situ reporter) PMID:33378642; (Nematoda Life Stage, in situ reporter) PMID:9458046
- tyra-3 (G-protein coupled receptors family 1 profile domain-containing protein): (Nematoda Life Stage, in situ reporter) PMID:21412235

Structure: OLQDL
Quadrant outer labial neuron
Identifier: WBbt:0004439
Parent terms: is a head neuron; is a OLQ; part of anterior ganglion (post); part of OL quadrant dorsal left sensillum
